Organism: Candida albicans SC5314
Source: Gene Ontology annotations
Aspect: biological process
Evidence codes: IEA electronic annotation

Genes annotated directly (1):
- CDC28 (cyclin-dependent serine/threonine-protein kinase): acts upstream of or within, IEA

GO term: positive regulation of meiotic DNA double-strand break formation involved in reciprocal meiotic recombination
Any process that activates or increases the frequency, rate or extent of meiotic DNA double-strand break formation involved in reciprocal meiotic recombination.
Identifier: GO:1905263
Synonyms: up regulation of meiotic DNA double-strand break formation involved in reciprocal meiotic recombination; up-regulation of meiotic DNA double-strand break formation involved in reciprocal meiotic recombination; upregulation of meiotic DNA double-strand break formation involved in reciprocal meiotic recombination
Parent terms: is a positive regulation of meiotic DNA double-strand break formation; is a regulation of meiotic DNA double-strand break formation involved in reciprocal meiotic recombination
Regulates: positively regulates meiotic DNA double-strand break formation involved in reciprocal meiotic recombination
